Food vacuole
Homo sapiens, Enrichr library Jensen COMPARTMENTS

Set type: proteins located in a subcellular compartment
Resource: http://compartments.jensenlab.org/

Genes (81):
- KDELR1 (KDEL endoplasmic reticulum protein retention receptor 1)
- MRPS7 (mitochondrial ribosomal protein S7)
- GNL2 (G protein nucleolar 2)
- KRT83 (keratin 83)
- ATP11A (ATPase phospholipid transporting 11A)
- KRT1 (keratin 1)
- NDUFAB1 (NADH:ubiquinone oxidoreductase subunit AB1)
- CTSS (cathepsin S)
- NRDC (nardilysin convertase)
- GABARAPL1 (GABA type A receptor associated protein like 1)
- 18S
- ABCB1 (ATP binding cassette subfamily B member 1)
- PRDX6 (peroxiredoxin 6)
- CTNS (cystinosin, lysosomal cystine transporter)
- APCDD1 (APC down-regulated 1)
- B4GALNT2 (beta-1,4-N-acetyl-galactosaminyltransferase 2 (SID blood group))
- WDR11 (WD repeat domain 11)
- DECR1 (2,4-dienoyl-CoA reductase 1)
- DIAPH2 (diaphanous related formin 2)
- PI3 (peptidase inhibitor 3)
- XPNPEP1 (X-prolyl aminopeptidase 1)
- STOM (stomatin)
- EPB41 (erythrocyte membrane protein band 4.1)
- TPT1 (tumor protein, translationally-controlled 1)
- VCX (variable charge X-linked)
- CALM2 (calmodulin 2)
- ACP2 (acid phosphatase 2, lysosomal)
- FANCL (FA complementation group L)
- CDC42EP3 (CDC42 effector protein 3)
- RAB5B (RAB5B, member RAS oncogene family)
- TLR9 (toll like receptor 9)
- ANXA6 (annexin A6)
- AKR1C2 (aldo-keto reductase family 1 member C2)
- C3W5P5
- TMEM245 (transmembrane protein 245)
- CAPN7 (calpain 7)
- SLC17A5 (solute carrier family 17 member 5)
- HAUS3 (HAUS augmin like complex subunit 3)
- KRT9 (keratin 9)
- ALB (albumin)
- CTSD (cathepsin D)
- NCBP1 (nuclear cap binding protein subunit 1)
- AQR (aquarius intron-binding spliceosomal factor)
- LDB3 (LIM domain binding 3)
- GULP1 (GULP PTB domain containing engulfment adaptor 1)
- IDE (insulin degrading enzyme)
- CTSF (cathepsin F)
- CALM3 (calmodulin 3)
- CTSC (cathepsin C)
- RAB5A (RAB5A, member RAS oncogene family)
- CFAP126 (cilia and flagella associated protein 126)
- UBE3B (ubiquitin protein ligase E3B)
- ELF2 (E74 like ETS transcription factor 2)
- GABARAPL2 (GABA type A receptor associated protein like 2)
- ATP12A (ATPase H+/K+ transporting non-gastric alpha2 subunit)
- REEP5 (receptor accessory protein 5)
- VAPB (VAMP associated protein B and C)
- ST8SIA2 (ST8 alpha-N-acetyl-neuraminide alpha-2,8-sialyltransferase 2)
- VARS1 (valyl-tRNA synthetase 1)
- TNFRSF11A (TNF receptor superfamily member 11a)
- TRAF3IP2 (TRAF3 interacting protein 2)
- PRDM10 (PR/SET domain 10)
- SPTA1 (spectrin alpha, erythrocytic 1)
- CTSB (cathepsin B)
- MRC2 (mannose receptor C-type 2)
- HAAO (3-hydroxyanthranilate 3,4-dioxygenase)
- CTSL (cathepsin L)
- PALLD (palladin, cytoskeletal associated protein)
- CTSE (cathepsin E)
- ATP4A (ATPase H+/K+ transporting subunit alpha)
- PPA2 (inorganic pyrophosphatase 2)
- MTO1 (mitochondrial tRNA translation optimization 1)
- SNAR-F (small NF90 (ILF3) associated RNA F)
- LARS1 (leucyl-tRNA synthetase 1)
- FXYD1 (FXYD domain containing ion transport regulator 1)
- TLR2 (toll like receptor 2)
- NLRC4 (NLR family CARD domain containing 4)
- CALM1 (calmodulin 1)
- TP53INP1 (tumor protein p53 inducible nuclear protein 1)
- LGMN (legumain)
- NDUFA6 (NADH:ubiquinone oxidoreductase subunit A6)
